# L-serine:pyruvate transaminase activity

Organism: Sus scrofa
Source: Gene Ontology annotations
Aspect: molecular function
Evidence codes: IBA biological aspect of ancestor; IEA electronic annotation

Catalysis of the reaction: L-serine + pyruvate = 3-hydroxypyruvate + L-alanine.

Genes annotated directly (1):
- AGXT (alanine--glyoxylate aminotransferase): enables, IEA; IBA

Identifier: GO:0004760
Synonyms: L-serine-pyruvate transaminase activity; serine-pyruvate aminotransferase activity
Parent terms: is a L-alanine:oxo-acid transaminase activity
